cell septum edging catabolic process
Schizosaccharomyces pombe, Gene Ontology annotations

The chemical reactions and pathways resulting in the dissolution of the septum edging during cell separation.

Identifier: GO:0030995
Synonyms: cell septum edging hydrolysis; hydrolysis of cell septum edging; hydrolysis of edging of cell septum
Parent terms: is a polysaccharide catabolic process; part of septum digestion after cytokinesis
Aspect: biological process
Evidence codes: IMP mutant phenotype

Genes annotated directly (1):
- agn1 (cell wall glucan endo-1,3-alpha-glucosidase Agn1): involved in, IMP PMID:15194814
